# miRNA metabolic process

Organism: Dictyostelium discoideum
Source: Gene Ontology annotations
Aspect: biological process
Evidence codes: IMP mutant phenotype

The chemical reactions and pathways involving miRNA, microRNA, a class of single-stranded RNA molecules of about 21-23 nucleotides in length, which regulates gene expression.

Genes annotated directly (2):
- rrpC (RNA-directed RNA polymerase): acts upstream of or within, IMP PMID:17916577
- drnB (dicer-like protein): acts upstream of or within, IMP PMID:17916577; IMP PMID:22875808

Identifier: GO:0010586
Synonyms: microRNA metabolic process
Parent terms: is a RNA metabolic process
Child terms with annotated genes: miRNA catabolic process (1)
